Organism: Homo sapiens
Source: MSigDB 2026.2.Hs, GO biological process

Members (125):
- BSG (basigin (Ok blood group))
- CCL5 (C-C motif chemokine ligand 5)
- AXL (AXL receptor tyrosine kinase)
- FMR1 (fragile X messenger ribonucleoprotein 1)
- TRIM6 (tripartite motif containing 6)
- LGALS1 (galectin 1)
- APOBEC3B (apolipoprotein B mRNA editing enzyme catalytic subunit 3B)
- PKN2 (protein kinase N2)
- BCL2 (BCL2 apoptosis regulator)
- PDE12 (phosphodiesterase 12)
- OASL (2'-5'-oligoadenylate synthetase like)
- SHFL (shiftless antiviral inhibitor of ribosomal frameshifting)
- MBL2 (mannose binding lectin 2)
- IFIH1 (interferon induced with helicase C domain 1)
- FURIN (furin, paired basic amino acid cleaving enzyme)
- OAS2 (2'-5'-oligoadenylate synthetase 2)
- CSNK2B (casein kinase 2 beta)
- ZFP36 (ZFP36 zinc finger CCCH-type)
- BTBD17 (BTB domain containing 17)
- ZC3HAV1 (zinc finger CCCH-type containing, antiviral 1)
- MDFIC (MyoD family inhibitor domain containing)
- APOBEC3D (apolipoprotein B mRNA editing enzyme catalytic subunit 3D)
- TMEM250 (transmembrane protein 250)
- ADAR (adenosine deaminase RNA specific)
- HMGB1 (high mobility group box 1)
- IFITM2 (interferon induced transmembrane protein 2)
- TYRO3 (TYRO3 protein tyrosine kinase)
- CNOT7 (CCR4-NOT transcription complex subunit 7)
- DYNLT1 (dynein light chain Tctex-type 1)
- LGALS9 (galectin 9)
- DDX3X (DEAD-box helicase 3 X-linked)
- ISG20 (interferon stimulated exonuclease gene 20)
- PLSCR1 (phospholipid scramblase 1)
- TRIM62 (tripartite motif containing 62)
- IFNB1 (interferon beta 1)
- KPNA2 (karyopherin subunit alpha 2)
- APOBEC3A (apolipoprotein B mRNA editing enzyme catalytic subunit 3A)
- ISG15 (ISG15 ubiquitin like modifier)
- P4HB (prolyl 4-hydroxylase subunit beta)
- STAU1 (staufen double-stranded RNA binding protein 1)
- DDB1 (damage specific DNA binding protein 1)
- ATG5 (autophagy related 5)
- CD28 (CD28 molecule)
- DDX5 (DEAD-box helicase 5)
- SRPK2 (SRSF protein kinase 2)
- LARP7 (La ribonucleoprotein 7, transcriptional regulator)
- GBP7 (guanylate binding protein 7)
- OAS1 (2'-5'-oligoadenylate synthetase 1)
- KPNA6 (karyopherin subunit alpha 6)
- N4BP1 (NEDD4 binding protein 1)
- APCS (amyloid P component, serum)
- TRIM15 (tripartite motif containing 15)
- STOM (stomatin)
- AICDA (activation induced cytidine deaminase)
- TOP2A (DNA topoisomerase II alpha)
- TNIP1 (TNFAIP3 interacting protein 1)
- TOP2B (DNA topoisomerase II beta)
- FKBP6 (FKBP prolyl isomerase family member 6 (inactive))
- BANF1 (barrier to autointegration nuclear assembly factor 1)
- RSAD2 (radical S-adenosyl methionine domain containing 2)
- IFNL3 (interferon lambda 3)
- ARK2N (arkadia (RNF111) N-terminal like PKA signaling regulator 2N)
- PROX1 (prospero homeobox 1)
- NECTIN2 (nectin cell adhesion molecule 2)
- ZNFX1 (zinc finger NFX1-type containing 1)
- IFI16 (interferon gamma inducible protein 16)
- MX1 (MX dynamin like GTPase 1)
- VAPB (VAMP associated protein B and C)
- VPS37B (VPS37B subunit of ESCRT-I)
- STAT1 (signal transducer and activator of transcription 1)
- DHX9 (DExH-box helicase 9)
- HMGA2 (high mobility group AT-hook 2)
- PTX3 (pentraxin 3)
- HEXIM1 (HEXIM P-TEFb complex subunit 1)
- RSF1 (remodeling and spacing factor 1)
- RAD23A (RAD23 nucleotide excision repair protein A)
- LAMP3 (lysosome associated membrane protein 3)
- APOBEC3G (apolipoprotein B mRNA editing enzyme catalytic subunit 3G)
- IL32 (interleukin 32)
- CH25H (cholesterol 25-hydroxylase)
- HACD3 (3-hydroxyacyl-CoA dehydratase 3)
- BST2 (bone marrow stromal cell antigen 2)
- APOBEC3F (apolipoprotein B mRNA editing enzyme catalytic subunit 3F)
- ADARB1 (adenosine deaminase RNA specific B1)
- EIF2AK2 (eukaryotic translation initiation factor 2 alpha kinase 2)
- ACP2 (acid phosphatase 2, lysosomal)
- PPIH (peptidylprolyl isomerase H)
- PPIA (peptidylprolyl isomerase A)
- APOBEC3H (apolipoprotein B mRNA editing enzyme catalytic subunit 3H)
- MAVS (mitochondrial antiviral signaling protein)
- IFITM3 (interferon induced transmembrane protein 3)
- SLPI (secretory leukocyte peptidase inhibitor)
- FAM111A (FAM111 trypsin like peptidase A)
- IFIT5 (interferon induced protein with tetratricopeptide repeats 5)
- SP100 (SP100 nuclear body protein)
- PABPC1 (poly(A) binding protein cytoplasmic 1)
- IFITM1 (interferon induced transmembrane protein 1)
- ATG12 (autophagy related 12)
- LARP1 (La ribonucleoprotein 1, translational regulator)
- INPP5K (inositol polyphosphate-5-phosphatase K)
- VPS4A (vacuolar protein sorting 4 homolog A)
- NR5A2 (nuclear receptor subfamily 5 group A member 2)
- HS3ST5 (heparan sulfate-glucosamine 3-sulfotransferase 5)
- TARBP2 (TARBP2 subunit of RISC loading complex)
- RNASEL (ribonuclease L)
- APOBEC3C (apolipoprotein B mRNA editing enzyme catalytic subunit 3C)
- TMEM39A (transmembrane protein 39A)
- TNF (tumor necrosis factor)
- PPID (peptidylprolyl isomerase D)
- CXCL8 (C-X-C motif chemokine ligand 8)
- TSG101 (tumor susceptibility 101)
- IFIT1 (interferon induced protein with tetratricopeptide repeats 1)
- PPIE (peptidylprolyl isomerase E)
- NOTCH1 (notch receptor 1)
- UBP1 (upstream binding protein 1)
- SMPD1 (sphingomyelin phosphodiesterase 1)
- RAB7A (RAB7A, member RAS oncogene family)
- ILF3 (interleukin enhancer binding factor 3)
- TMPRSS2 (transmembrane serine protease 2)
- CLEC4G (C-type lectin domain family 4 member G)
- TBC1D20 (TBC1 domain family member 20)
- OAS3 (2'-5'-oligoadenylate synthetase 3)
- SRPK1 (SRSF protein kinase 1)
- TMPRSS4 (transmembrane serine protease 4)
- CD209 (CD209 molecule)

Gene list: GOBP_REGULATION_OF_VIRAL_PROCESS
regulation of viral process
Exact source: GO:0050792
